# ZNF721 (zinc finger protein 721)

Organism: Homo sapiens
Source: ChEA3 tissue library, lung
Content: genes co-expressed with the factor in samples of this tissue

Co-expressed genes (300):
RPS3AP40, RP11-713H12.1, UPF3AP3, CTB-1048E9.7, RP11-7G12.1, MAK, AC009961.2, AC016691.2, IL40, RP11-555K12.1, RP11-345K20.2, DIP2A, AC010886.2, USHBP1, ATP1A2, RTN3P1, GOLGA6L22, GYG2, RPS6KA3, ANOS2P, AIM2, CEP250, SHISAL2A, SLC4A5, ZNF583,
C8orf74, RP11-7D5.2, RPL23AP21, PRR13P5, TEX13C, SLC25A4, GNPTG, FCRL1, MCCC2, MTCO1P11, MISO1, SPESP1, FTLP10, ZNF737, PNPLA1, WDR17, SEPTIN12, DSTYK, B3GNT4, ADGRG4, ZNF554, IGHVII-20-3, RPL7P41, LONP2, CARF,
EXOC5, ZNF468, MED15P9, AC007969.5, SMIM11B, PXYLP1, AUTS2, ZNF141, OR7E13P, PAPOLA, DNAJC7, TPT1P6, TSPAN5, PRPF38A, NPIPA2, MACROH2A1, C6orf163, FLCN, ZNF717, TUBG2, RP11-401L13.4, VMAC, LUC7L, DNAJC5G, MRPS33,
RPP30, GAP43, DGKH, TINCR, PRDM5, DNAAF6, EPC1, ZBTB8A, INSYN1, RPL37P6, AMD1P4, MTATP6P27, MTCO1P22, WHAMM, GLI3, SETD4, TMEM134, LRRC77P, TRIT1, CCDC158, RABL3, DRAXIN, MED6, UBE2Q2P2, ZNG1F,
NPIPA3, PAPOLG, DDX50P1, MTND1P23, HMGB1P8, DENND5B, RP11-548H18.2, KIAA1217, ZNF33B, IFNLR1, STXBP5, CEP19, RP11-454F8.2, NSUN6, SPATA21, GTF2IP11, FSD1, ZNF610, PNPT1, ITGAD, AC136289.1, TM2D1, SANBR, RNASEK-C17orf49, CHURC1-FNTB,
CYP4V2, RTBDN, FTLP3, BIN3, AL354828.1, CA6, TSGA13, ZNF880, RP11-288H12.3, RPRD2, DPH1, ZNF451, MMP23B, AKAP9, GAPDHP66, FAR2P3, TMEM210, ELP4, PSMG4, CTC-451P13.1, RAB40B, SLC2A8, ZNF790, CHD2, CAMLG,
MRPL41, BLOC1S3, ASPSCR1, TRIM61, MAGI1, NFATC2IP, GNAL, RPL12P38, PHIP, OGFOD3, DOC2B, ZNF492, AC013474.4, CHRNA7, TRIP4, RNF216, TMF1, EMSY, CAMK2D, PAFAH2, ACP3, SERF1B, TMX2, DHODH, ZNF771,
BDP1, CLK4, SULT1C4, VAMP4, CMBL, JARID2, LTO1, COA5, KRTAP9-6, CLCN2, ZSWIM7, RP11-425L10.1, HVCN1, TAX1BP1, LSM8, DHRS1, ZNF292, PCCA, SCAI, ACY1, LNPEP, CHIC1, TIAM2, UBXN7, SAMD5,
PPA2, CENPC, NPHP3, RPS2P55, TOMM7, RP11-179A10.2, ZNF28, ATAD2B, ECD, LINS1, LRIG2, ZNF276, FNBP4, ZNF107, ANKRD12, ANKRD36, PEX10, LRRC57, ZNF417, NR2C2, MYSM1, ATRX, ATF7IP, CD72, RBM34,
HELZ, ARHGAP42P4, ANKRD36B, ZNF33A, BPTF, ATXN1, GTF2IP12, PMS2CL, EFCAB10, PDHX, INAFM1, MEF2A, SNX24, NME9, CNTRL, ZNF614, SUN2, DAPL1, S100PBP, IGHVII-23-1, ZNF585B, RAPGEF6, CATSPERB, NARF, SYNRG,
DENND6A, TTC14, RINL, SETX, RESF1, ACACB, SS18L1, TTC21B, SPICE1, NR2C1, IFNAR2, KMT2C, GALR1, GGNBP2, SRPK3, CCDC66, SON, ELF2, NOTCH2NLA, CCDC38, ADM2, ASH1L, AIRE, PHLPP1, DMTF1,
MAP3K1, GATB, GEMIN2, MDM4, MSRB2, CEP350, AASDH, IER3, MYH3, ZNF407, NSMCE2, TPM3P9, ARL16, LCMT1, CEP295, SMC5, GCC2, ZNF782, RDH5, PDE4C, RP11-1348G14.1, PDCL, ZNF678, BRWD1, NCR1
